Carcinoma, Basal Cell
Homo sapiens, miEAA, HMDD precursor

microRNAs (35):
hsa-mir-106b, hsa-mir-125a, hsa-mir-139, hsa-mir-140, hsa-mir-145, hsa-mir-146a, hsa-mir-17, hsa-mir-181c, hsa-mir-181d, hsa-mir-182, hsa-mir-183, hsa-mir-18a, hsa-mir-18b, hsa-mir-19b-1, hsa-mir-19b-2, hsa-mir-21, hsa-mir-2861, hsa-mir-29c, hsa-mir-3196, hsa-mir-378a, hsa-mir-378b, hsa-mir-378c, hsa-mir-378d-1, hsa-mir-378d-2, hsa-mir-378e,
hsa-mir-378f, hsa-mir-378g, hsa-mir-378h, hsa-mir-378i, hsa-mir-451a, hsa-mir-455, hsa-mir-542, hsa-mir-572, hsa-mir-638, hsa-mir-93
